Set: Autosomal dominant epilepsy with auditory features ORPHA:101046
Species: Homo sapiens
Database: Enrichr library Orphanet Augmented 2021
Set type: genes associated with a disease
Resource: http://www.orphadata.org/

Genes (103):
- UNC79 (unc-79 subunit of NALCN channel complex)
- GRM7 (glutamate metabotropic receptor 7)
- FGF13 (fibroblast growth factor 13)
- APC (APC regulator of Wnt signaling pathway)
- UNC13C (unc-13 homolog C)
- CNDP1 (carnosine dipeptidase 1)
- SLC1A2 (solute carrier family 1 member 2)
- KCNB1 (potassium voltage-gated channel subfamily B member 1)
- MCF2L2 (MCF.2 cell line derived transforming sequence-like 2)
- CNTN2 (contactin 2)
- RELN (reelin)
- CACNB2 (calcium voltage-gated channel auxiliary subunit beta 2)
- ADCY2 (adenylate cyclase 2)
- SLCO1A2 (solute carrier organic anion transporter family member 1A2)
- TRPC5 (transient receptor potential cation channel subfamily C member 5)
- CTNNA2 (catenin alpha 2)
- SRRM4 (serine/arginine repetitive matrix 4)
- HTR5A (5-hydroxytryptamine receptor 5A)
- CDKL5 (cyclin dependent kinase like 5)
- SCG3 (secretogranin III)
- TNRC6B (trinucleotide repeat containing adaptor 6B)
- FTO (FTO alpha-ketoglutarate dependent dioxygenase)
- TNR (tenascin R)
- FAM228B (family with sequence similarity 228 member B)
- XKR4 (XK related 4)
- LRRC7 (leucine rich repeat containing 7)
- SVOP (SV2 related protein)
- ANKS1B (ankyrin repeat and sterile alpha motif domain containing 1B)
- RUFY3 (RUN and FYVE domain containing 3)
- ZNF483 (zinc finger protein 483)
- GPR137C (G protein-coupled receptor 137C)
- ATP9B (ATPase phospholipid transporting 9B)
- GRIA2 (glutamate ionotropic receptor AMPA type subunit 2)
- ASTN2 (astrotactin 2)
- ATCAY (ATCAY kinesin light chain interacting caytaxin)
- DEPDC5 (DEP domain containing 5, GATOR1 subcomplex subunit)
- ZNF382 (zinc finger protein 382)
- NRXN1 (neurexin 1)
- GRM3 (glutamate metabotropic receptor 3)
- KALRN (kalirin RhoGEF kinase)
- HCN1 (hyperpolarization activated cyclic nucleotide gated potassium channel 1)
- ATP1B2 (ATPase Na+/K+ transporting subunit beta 2)
- SLC24A2 (solute carrier family 24 member 2)
- RBFOX1 (RNA binding fox-1 homolog 1)
- DGKB (diacylglycerol kinase beta)
- CACNA1A (calcium voltage-gated channel subunit alpha1 A)
- AMER3 (APC membrane recruitment protein 3)
- RYR3 (ryanodine receptor 3)
- TRMT9B (tRNA methyltransferase 9B (putative))
- RPAP2 (RNA polymerase II associated protein 2)
- ST8SIA3 (ST8 alpha-N-acetyl-neuraminide alpha-2,8-sialyltransferase 3)
- RAB3C (RAB3C, member RAS oncogene family)
- GRIN2B (glutamate ionotropic receptor NMDA type subunit 2B)
- LIX1 (limb and CNS expressed 1)
- PTCHD1 (patched domain containing 1)
- CPNE6 (copine 6)
- LSAMP (limbic system associated membrane protein)
- SCN3B (sodium voltage-gated channel beta subunit 3)
- GRIA4 (glutamate ionotropic receptor AMPA type subunit 4)
- AKAP6 (A-kinase anchoring protein 6)
- ATP2B2 (ATPase plasma membrane Ca2+ transporting 2)
- ZNF471 (zinc finger protein 471)
- NOPCHAP1 (NOP protein chaperone 1)
- LRRTM2 (leucine rich repeat transmembrane neuronal 2)
- SV2B (synaptic vesicle glycoprotein 2B)
- VSTM2A (V-set and transmembrane domain containing 2A)
- HECTD4 (HECT domain E3 ubiquitin protein ligase 4)
- WDR7 (WD repeat domain 7)
- CLASP2 (cytoplasmic linker associated protein 2)
- MAGI2 (membrane associated guanylate kinase, WW and PDZ domain containing 2)
- SRGAP3 (SLIT-ROBO Rho GTPase activating protein 3)
- DDX25 (DEAD-box helicase 25)
- GABRA1 (gamma-aminobutyric acid type A receptor subunit alpha1)
- STMN4 (stathmin 4)
- GABRB2 (gamma-aminobutyric acid type A receptor subunit beta2)
- SCN1A (sodium voltage-gated channel alpha subunit 1)
- TTBK2 (tau tubulin kinase 2)
- MBD5 (methyl-CpG binding domain protein 5)
- AP3B2 (adaptor related protein complex 3 subunit beta 2)
- CNTNAP5 (contactin associated protein family member 5)
- SLC7A14 (solute carrier family 7 member 14)
- FRRS1L (ferric chelate reductase 1 like)
- TRPM3 (transient receptor potential cation channel subfamily M member 3)
- AMER2 (APC membrane recruitment protein 2)
- KPNA5 (karyopherin subunit alpha 5)
- TTC7B (tetratricopeptide repeat domain 7B)
- SYNPR (synaptoporin)
- ZNF493 (zinc finger protein 493)
- ZNF445 (zinc finger protein 445)
- CACNG2 (calcium voltage-gated channel auxiliary subunit gamma 2)
- INTU (inturned planar cell polarity protein)
- UNC80 (unc-80 subunit of NALCN channel complex)
- KCNJ9 (potassium inwardly rectifying channel subfamily J member 9)
- KCNJ6 (potassium inwardly rectifying channel subfamily J member 6)
- CSMD3 (CUB and Sushi multiple domains 3)
- HERC1 (HECT and RLD domain containing E3 ubiquitin protein ligase family member 1)
- MYT1L (myelin transcription factor 1 like)
- CYP46A1 (cytochrome P450 family 46 subfamily A member 1)
- FAM135B (family with sequence similarity 135 member B)
- MOBP (myelin associated oligodendrocyte basic protein)
- LGI1 (leucine rich glioma inactivated 1)
- NTRK3 (neurotrophic receptor tyrosine kinase 3)
- NAPB (NSF attachment protein beta)
